Pathway: Signaling by ROBO receptors
Species: Rattus norvegicus
Database: Reactome, Enrichment Map gene sets
Identifier: 10186879
Note: members projected from human orthologs

Genes (2):
Myo9b, Rhoa
